Set: trequinsin
Species: Homo sapiens
Database: Harmonizome dataset CTD Gene-Chemical Interactions
Link: http://ctdbase.org/detail.go?type=chem&acc=C035964
Set type: chemical
Association: gene-chemical associations by manual literature curation
Measurement: association by literature curation

Genes (9):
CFTR, PDE3A, PDE3B, PDE4A, PDE4B, PDE4C, PDE4D, PDE7A, PDE8B
